# abnormal prostate gland epithelium morphology

Organism: Mus musculus
Source: Mouse Genome Informatics, Mammalian Phenotype annotations of single-gene genotypes

any structural anomaly of the prostate epithelium

Genes whose perturbation gives this phenotype (11):
- Acp3 (acid phosphatase 3): Acp3<tm1Pivi>/Acp3<tm1Pivi> PMID:24039861
- Stat5a (signal transducer and activator of transcription 5A): Stat5a<tm1Mam>/Stat5a<tm1Mam> PMID:10908145
- Psap (prosaposin): Psap<tm1Suz>/Psap<tm1Suz> PMID:11105903
- Rln1 (relaxin 1): Rln1<tm1Wint>/Rln1<tm1Wint> PMID:12861045
- Prlr (prolactin receptor): Prlr<tm1Cnp>/Prlr<tm1Cnp> PMID:12810576
- Upk1a (uroplakin 1A): Upk1a<em2Mgef>/Upk1a<em2Mgef> PMID:36042152
- Nkx3-1 (NK3 homeobox 1): Nkx3-1<tm1Hha>/Nkx3-1<tm1Hha> PMID:10906459; Nkx3-1<tm1Mms>/Nkx3-1<tm1Mms> PMID:10215624; Nkx3-1<tm1Mms>/Nkx3-1<+> PMID:10215624; 1 more
- Nrtn (neurturin): Nrtn<tm1Jmi>/Nrtn<tm1Jmi> PMID:15019945
- Wdr77 (WD repeat domain 77): Wdr77<tm1Zwan>/Wdr77<+> PMID:17032745
- Eaf2 (ELL associated factor 2): Eaf2<tm1Zhow>/Eaf2<tm1Zhow> PMID:17873910
- Pten (phosphatase and tensin homolog): Pten<tm1Rps>/Pten<+> PMID:11854455

Further genes annotated to more specific terms (4):
Mxi1 Usp11 Serpinf1 Esr2

Identifier: MP:0001168
Synonyms: abnormal prostate epithelium morphology
Parent terms: is a abnormal prostate gland morphology
Child terms with annotated genes: prostate gland epithelial hyperplasia (7)
